Phenotype: cardiac conduction system development
Species: Danio rerio
Database: ZFIN single-gene phenotypes, by affected structure or process
Description: The process whose specific outcome is the progression of the cardiac conduction system over time, from its formation to the mature structure. The cardiac conduction system consists of specialized cardiomyocytes that regulate the frequency of heart beat.
Identifier: GO:0003161
Synonyms: cardiac impulse conducting system development; heart conduction system development
Parent terms: is a cardiac muscle tissue development
Aspect: biological process

Genes whose perturbation gives this phenotype (10):
- atp1a1a.1 (ATPase Na+/K+ transporting subunit alpha 1a, tandem duplicate 1): (disrupted) atp1a1a.1<s646/s646> ZDB-PUB-080519-1
- bue: (disrupted) bue<s885/s885> ZDB-PUB-080519-1
- cald1b (caldesmon 1b): (disrupted) WT + MO1-cald1b ZDB-PUB-091101-18; (disrupted) WT + MO2-cald1b ZDB-PUB-091101-18
- ddl: (disrupted) ddl<s275/s275> ZDB-PUB-080519-1; (disrupted) ddl<s563/s563> ZDB-PUB-080519-1
- elk: (disrupted) elk<s919/s919> ZDB-PUB-080519-1
- erbb2 (erb-b2 receptor tyrosine kinase 2): (disrupted) erbb2<st61/st61>; s878Tg ZDB-PUB-101101-3
- gja3 (gap junction protein, alpha 3): (process quality) WT + MO1-gja3 ZDB-PUB-100806-12
- hnf1ba (HNF1 homeobox Ba): (disrupted) hnf1ba<s917/s917> ZDB-PUB-080519-1
- mbz: (disrupted) mbz<s466/s466> ZDB-PUB-080519-1
- shk: (disrupted) shk<s633/s633> ZDB-PUB-080519-1
